Gene list: Ovary
Species: Homo sapiens
Database: Enrichr library Human Gene Atlas
Set type: genes expressed above or below average in a tissue or tissue sample
Resource: http://biogps.org/downloads/

Genes (41):
- AASS (aminoadipate-semialdehyde synthase)
- ABCA10 (ATP binding cassette subfamily A member 10)
- ADAMTS1 (ADAM metallopeptidase with thrombospondin type 1 motif 1)
- ADAMTS4 (ADAM metallopeptidase with thrombospondin type 1 motif 4)
- ALDH7A1 (aldehyde dehydrogenase 7 family member A1)
- ANKS4B (ankyrin repeat and sterile alpha motif domain containing 4B)
- BEST3 (bestrophin 3)
- C7 (complement C7)
- CACNA1E (calcium voltage-gated channel subunit alpha1 E)
- CALD1 (caldesmon 1)
- CAPN13 (calpain 13)
- CEBPD (CCAAT enhancer binding protein delta)
- CFH (complement factor H)
- CHST7 (carbohydrate sulfotransferase 7)
- EEF1D (eukaryotic translation elongation factor 1 delta)
- FOSL2 (FOS like 2, AP-1 transcription factor subunit)
- FRMD5 (FERM domain containing 5)
- IGF1R (insulin like growth factor 1 receptor)
- IGFBP4 (insulin like growth factor binding protein 4)
- IGFBP5 (insulin like growth factor binding protein 5)
- INSR (insulin receptor)
- KNCN (kinocilin)
- OR1J2 (olfactory receptor family 1 subfamily J member 2)
- OR51L1 (olfactory receptor family 51 subfamily L member 1)
- PDK4 (pyruvate dehydrogenase kinase 4)
- PLA2G2A (phospholipase A2 group IIA)
- PRKAG3 (protein kinase AMP-activated non-catalytic subunit gamma 3)
- PROK1 (prokineticin 1)
- PRPS2 (phosphoribosyl pyrophosphate synthetase 2)
- PWWP3B (PWWP domain containing 3B)
- RARRES1 (retinoic acid receptor responder 1)
- REN (renin)
- SGSM1 (small G protein signaling modulator 1)
- TGFBR3 (transforming growth factor beta receptor 3)
- TMEM182 (transmembrane protein 182)
- TMEM86A (transmembrane protein 86A)
- USP34 (ubiquitin specific peptidase 34)
- WT1 (WT1 transcription factor)
- YTHDC2 (YTH N6-methyladenosine RNA binding protein C2)
- ZNF554 (zinc finger protein 554)
- ZSCAN5A (zinc finger and SCAN domain containing 5A)
